# pharynx extension defective

Organism: Caenorhabditis elegans
Source: WormBase phenotype annotations

Embryos exhibit defects in the extension of pharyngeal cells toward the buccal opening during embryogenesis compared to controls.

Genes whose perturbation gives this phenotype (1):
- cdl-1 (Histone RNA hairpin-binding protein): (allele) WBPaper00005085

Identifier: WBPhenotype:0002202
Parent terms: is a pharynx unattached
